GO term: RNA NAD+-cap (NAD+-forming) hydrolase activity
Species: Homo sapiens
Database: Gene Ontology annotations
Description: Catalysis of the reaction: a 5'-end NAD+-phospho-ribonucleoside in mRNA + H2O = a 5'-end phospho-ribonucleoside in mRNA + H+ + NAD+.
Identifier: GO:0110152
Synonyms: RNA NAD-cap (NAD-forming) hydrolase activity
Parent terms: is a hydrolase activity, acting on acid anhydrides, in phosphorus-containing anhydrides; is a catalytic activity, acting on RNA
Aspect: molecular function
Evidence codes: EXP inferred from experiment; IEA electronic annotation; ISS sequence or structural similarity

Genes annotated directly (1):
- DXO (decapping exoribonuclease): enables, EXP PMID:28283058; EXP PMID:31101919; ISS; IEA
